Organism: Homo sapiens
Source: ChEA3 tissue library, lymphatic
Content: genes co-expressed with the factor in samples of this tissue

Co-expressed genes (300):
ZBTB37, USP34, SCAF11, ZSCAN30, SPG11, CYB5R5, ZNF493, TUT4, PTCD2, TCEANC2, VPS13B, ATP9B, CTD-2245F17.3, ANKHD1, ASH1L, RPAP2, CARF, BPTF, SHISA9, MPV17L, ZNF587, ESCO1, ZNF852, MIPOL1, ARID1B,
CHD9, ATRX, VPS13D, ZFP14, PHC3, TTC34, ZC3H11D, MGA, SMG1, NSD1, ZNF793, ZNF233, NUFIP2, DMXL1, FAM13B, ARID1A, BOD1L1, SON, TRPM7, ZNF791, BRD10, ATM, PCDHA4, FRK, NOPCHAP1,
VPS13C, TUT7, PHIP, AC026348.1, INTU, FAM241A, ZNF37BP, CHD6, ZNF623, KPNA5, ZNF33A, CHD2, HELB, NKTR, N4BP2L2, FRYL, CDK13, SECISBP2L, RP11-1264N5.1, VCPIP1, MYCBP2, ZNF441, UBN2, USP45, ZNF253,
DCAF16, ZNF678, KCNV1, CNTRL, TIGD1, DOP1A, UBXN7, MDN1, ZNF708, ZNF225, TMEM182, ERVW-1, ZNF800, RALGAPA1, ZSCAN12, SMC5, ITSN2, STK33, EFHC1, ZNF248, POU2F1, XRN1, ZNF234, GON4L, ZNF510,
MBD5, ZBTB20, JMJD1C, PGM5P2, ARL10, ZNF670-ZNF695, SRD5A1, TRIM38, ZNF397, SMAD2, HERC4, LRRC37A4P, KRABD5, TNRC6B, HECTD4, ANKRD17, RSF1, RP11-568G11.4, ANKRD12, DHX36, ZNF507, AGO3, MRE11, SECISBP2, ZNF780B,
TNRC6A, KANSL1, RALGAPB, MTX3, NIPBL, ZNF506, ZNF841, LINC02898, RP11-274B21.1, PURA, ZDHHC15, EPC2, PIK3C3, TEX35, PGBD2, HTN3, NCOA3, MAB21L3, ZNF585B, ZNF814, CHD8, RICTOR, RFX3, ZNF236, BRWD1,
NFX1, ZNF527, DNAJC10, WDPCP, KLF8, NRDE2, ACOT11, TBC1D32, SNAPC3, SMCHD1, ZNF264, GADL1, CEP97, USF3, ZNF737, RNF169, BLOC1S6, PRRC2C, BIRC6, RP11-124L9.2, ANGEL2, LYRM7, UBR4, RHD, ZNF836,
S100PBP, LRCH3, DOCK11, ZNF780A, TBC1D8B, DDX6, KMT2C, TMEM131, AL023806.1, ZNF585A, ATP7A, SZT2, ASTN2, GS1-124K5.2, CEP290, AKAP9, ZNF91, DENND4A, TCTN1, MSH3, ARFGEF1, ZFP30, MON2, MKLN1, ZNF226,
ZSCAN29, BBX, ZNF407, KDM4C, ZFP82, UBR5, AL354822.1, ATR, LNPEP, ZNF626, RP11-455G16.1, TSEN2, RIF1, KDM5A, SFT2D2, SCAF8, MYSM1, CYSLTR1, ALMS1, CHP2, ZNF321P, ZNF382, CEP350, NCOR1, TRAPPC10,
OLA1P3, PSME4, PARP15, MARCHF1, FAM228B, ZNF37A, DCAF17, VWA8, CILK1, KMT2D, TSC1, ZNF528, CCNJP2, ZNF136, SHPRH, KRIT1, ZNF559, RESF1, ZNF8, ZNF616, TBC1D5, BNIP3P26, FSIP2, ZNF141, ZNF615,
ATF7IP, TASOR, CFLAR, TMC2, ATP2B1, OTULIN, NAA25, UBAP1L, RAD51B, WDR5B, LPIN1, BLTP1, ADAMTSL3, INO80D, TLR7, GVINP1, EPPIN, MYLK3, ANKRD11, ZNF714, MED28, SPDYE16, FBXO15, FOXJ3, GPR135,
CCDC30, RBM33, SMG1P3, CCDC125, ZNF283, DOP1B, TPM3P9, ZNF766, MYO9A, DNAJC16, ICE1, ITPR1, PNISR, ZNF26, SLC2A11, RP11-497H16.5, CEP295, NEMP2, DDHD1, ZNF568, XPO4, FTO, BICRAL, PBRM1, MED1

Transcription factor: ZNF621 (zinc finger protein 621)
